# dendritic spine maintenance

Organism: Caenorhabditis elegans
Source: Gene Ontology annotations
Aspect: biological process
Evidence codes: IBA biological aspect of ancestor

The organization process that preserves a dendritic spine in a stable functional or structural state. A dendritic spine is a specialized protrusion from a neuronal dendrite and is involved in synaptic transmission.

Genes annotated directly (1):
- Y57G11C.22 (PRKCA-binding protein): involved in, IBA

Identifier: GO:0097062
Parent terms: is a cellular component maintenance; is a dendritic spine organization
